positive regulation of toll-like receptor 13 signaling pathway
Rattus norvegicus, Gene Ontology annotations

Any process that activates or increases the frequency, rate, or extent of toll-like receptor 13 signaling pathway.

Identifier: GO:0034181
Synonyms: positive regulation of TLR13 signaling pathway; positive regulation of toll-like receptor 13 signalling pathway
Parent terms: is a regulation of toll-like receptor 13 signaling pathway; is a positive regulation of pattern recognition receptor signaling pathway; is a positive regulation of intracellular signal transduction
Regulates: positively regulates toll-like receptor 13 signaling pathway
Aspect: biological process
Evidence codes: ISO sequence orthology

Genes annotated directly (1):
- Treml4 (triggering receptor expressed on myeloid cells-like 4): involved in, ISO
